GO term: positive regulation of timing of anagen
Species: Rattus norvegicus
Database: Gene Ontology annotations
Description: Any process that activates or increases the frequency, rate or extent of timing of anagen, the growth phase of the hair cycle.
Identifier: GO:0051885
Parent terms: is a positive regulation of hair follicle maturation; is a regulation of timing of anagen
Regulates: positively regulates anagen
Aspect: biological process
Evidence codes: ISO sequence orthology

Genes annotated directly (2):
- Wnt10b (Wnt family member 10B): acts upstream of or within, ISO
- Wnt5a (Wnt family member 5A): involved in, ISO
